resistance to chemicals: decreased (ammonium sulfate)
Saccharomyces cerevisiae S288C, Saccharomyces Genome Database phenotype annotations

Parent terms: is a resistance to chemicals: decreased

Genes whose perturbation gives this phenotype (86):
- ACB1 (long-chain fatty acid transporter ACB1): null, homozygous diploid, competitive growth, 2-fold or greater sensitivity to ammonium sulfate treatment based on a fitness defect (FD) score sig PMID:34127714
- ALF1 (Alf1p): null, homozygous diploid, competitive growth, 2-fold or greater sensitivity to ammonium sulfate treatment based on a fitness defect (FD) score sig PMID:34127714
- ALT1 (alanine transaminase ALT1): null, homozygous diploid, competitive growth, 2-fold or greater sensitivity to ammonium sulfate treatment based on a fitness defect (FD) score sig PMID:34127714
- APL6 (AP-3 complex subunit beta): null, homozygous diploid, competitive growth, 2-fold or greater sensitivity to ammonium sulfate treatment based on a fitness defect (FD) score sig PMID:34127714
- APM3 (Apm3p): null, homozygous diploid, competitive growth, 2-fold or greater sensitivity to ammonium sulfate treatment based on a fitness defect (FD) score sig PMID:34127714
- APS3 (Aps3p): null, homozygous diploid, competitive growth, 2-fold or greater sensitivity to ammonium sulfate treatment based on a fitness defect (FD) score sig PMID:34127714
- ARC18 (Arc18p): null, homozygous diploid, competitive growth, 2-fold or greater sensitivity to ammonium sulfate treatment based on a fitness defect (FD) score sig PMID:34127714
- ARG3 (ornithine carbamoyltransferase): null, homozygous diploid, competitive growth, 2-fold or greater sensitivity to ammonium sulfate treatment based on a fitness defect (FD) score sig PMID:34127714
- BCH1 (exomer complex subunit): null, classical genetics, sensitive to growth on YMP+ plates that contain elevated levels of NH4+ PMID:16498409; null, classical genetics PMID:23015758
- BRP1 (Brp1p): null, homozygous diploid, competitive growth, 2-fold or greater sensitivity to ammonium sulfate treatment based on a fitness defect (FD) score sig PMID:34127714
- BUD16 (putative pyridoxal kinase BUD16): null, homozygous diploid, competitive growth, 2-fold or greater sensitivity to ammonium sulfate treatment based on a fitness defect (FD) score sig PMID:34127714
- BUD30 (Dubious open reading frame; unlikely to encode a functional protein, based on available experimental and comparative sequence data; not conserved in closely related Saccharomyces species; 96% of ORF overlaps the verified gene RPC53; diploid mutant displays a weak budding pattern phenotype in a systematic assay): null, homozygous diploid, competitive growth, 2-fold or greater sensitivity to ammonium sulfate treatment based on a fitness defect (FD) score sig PMID:34127714
- CBT1 (Cbt1p): null, homozygous diploid, competitive growth, 2-fold or greater sensitivity to ammonium sulfate treatment based on a fitness defect (FD) score sig PMID:34127714
- CGI121 (Cgi121p): null, homozygous diploid, competitive growth, 2-fold or greater sensitivity to ammonium sulfate treatment based on a fitness defect (FD) score sig PMID:34127714
- CHS5 (Chs5p): null, classical genetics, sensitive to growth on YMP+ plates that contain elevated levels of NH4+ PMID:16498409
- CTK1 (cyclin-dependent serine/threonine protein kinase CTK1): null, homozygous diploid, competitive growth, 2-fold or greater sensitivity to ammonium sulfate treatment based on a fitness defect (FD) score sig PMID:34127714
- CTK3 (Ctk3p): null, homozygous diploid, competitive growth, 2-fold or greater sensitivity to ammonium sulfate treatment based on a fitness defect (FD) score sig PMID:34127714
- CYK3 (Cyk3p): null, homozygous diploid, competitive growth, 2-fold or greater sensitivity to ammonium sulfate treatment based on a fitness defect (FD) score sig PMID:34127714
- DAL81 (Dal81p): null, homozygous diploid, competitive growth, 2-fold or greater sensitivity to ammonium sulfate treatment based on a fitness defect (FD) score sig PMID:34127714
- DBF2 (serine/threonine-protein kinase DBF2): null, homozygous diploid, competitive growth, 2-fold or greater sensitivity to ammonium sulfate treatment based on a fitness defect (FD) score sig PMID:34127714
- DOA4 (ubiquitin-specific protease DOA4): null, homozygous diploid, competitive growth, 2-fold or greater sensitivity to ammonium sulfate treatment based on a fitness defect (FD) score sig PMID:34127714
- ECM30 (Ecm30p): null, homozygous diploid, competitive growth, 2-fold or greater sensitivity to ammonium sulfate treatment based on a fitness defect (FD) score sig PMID:34127714
- ELO3 (fatty acid elongase ELO3): null, homozygous diploid, competitive growth, 2-fold or greater sensitivity to ammonium sulfate treatment based on a fitness defect (FD) score sig PMID:34127714
- FMO1 (N,N-dimethylaniline monooxygenase): null, homozygous diploid, competitive growth, 2-fold or greater sensitivity to ammonium sulfate treatment based on a fitness defect (FD) score sig PMID:34127714
- GAL11 (Gal11p): null, homozygous diploid, competitive growth, 2-fold or greater sensitivity to ammonium sulfate treatment based on a fitness defect (FD) score sig PMID:34127714
- GCR2 (Gcr2p): null, homozygous diploid, competitive growth, 2-fold or greater sensitivity to ammonium sulfate treatment based on a fitness defect (FD) score sig PMID:34127714
- GPD1 (glycerol-3-phosphate dehydrogenase (NAD(+)) GPD1): null, homozygous diploid, competitive growth, 2-fold or greater sensitivity to ammonium sulfate treatment based on a fitness defect (FD) score sig PMID:34127714
- GSF2 (Gsf2p): null, homozygous diploid, competitive growth, 2-fold or greater sensitivity to ammonium sulfate treatment based on a fitness defect (FD) score sig PMID:34127714
- GTR1 (Rag GTPase GTR1): null, homozygous diploid, competitive growth, 2-fold or greater sensitivity to ammonium sulfate treatment based on a fitness defect (FD) score sig PMID:34127714
- HOG1 (mitogen-activated protein kinase HOG1): null, homozygous diploid, competitive growth, 2-fold or greater sensitivity to ammonium sulfate treatment based on a fitness defect (FD) score sig PMID:34127714
- HOM2 (aspartate-semialdehyde dehydrogenase): null, homozygous diploid, competitive growth, 2-fold or greater sensitivity to ammonium sulfate treatment based on a fitness defect (FD) score sig PMID:34127714
- HOM3 (aspartate kinase): null, homozygous diploid, competitive growth, 2-fold or greater sensitivity to ammonium sulfate treatment based on a fitness defect (FD) score sig PMID:34127714
- HOM6 (homoserine dehydrogenase): null, homozygous diploid, competitive growth, 2-fold or greater sensitivity to ammonium sulfate treatment based on a fitness defect (FD) score sig PMID:34127714
- KRE28 (Kre28p): null, homozygous diploid, competitive growth, 2-fold or greater sensitivity to ammonium sulfate treatment based on a fitness defect (FD) score sig PMID:34127714
- LIP5 (lipoate synthase): null, homozygous diploid, competitive growth, 2-fold or greater sensitivity to ammonium sulfate treatment based on a fitness defect (FD) score sig PMID:34127714
- MEH1 (Meh1p): null, homozygous diploid, competitive growth, 2-fold or greater sensitivity to ammonium sulfate treatment based on a fitness defect (FD) score sig PMID:34127714
- MIT1 (Mit1p): null, homozygous diploid, competitive growth, 2-fold or greater sensitivity to ammonium sulfate treatment based on a fitness defect (FD) score sig PMID:34127714
- PBS2 (mitogen-activated protein kinase kinase PBS2): null, homozygous diploid, competitive growth, 2-fold or greater sensitivity to ammonium sulfate treatment based on a fitness defect (FD) score sig PMID:34127714
- PDX3 (pyridoxamine-phosphate oxidase PDX3): null, homozygous diploid, competitive growth, 2-fold or greater sensitivity to ammonium sulfate treatment based on a fitness defect (FD) score sig PMID:34127714
- PEF1 (Pef1p): null, homozygous diploid, competitive growth, 2-fold or greater sensitivity to ammonium sulfate treatment based on a fitness defect (FD) score sig PMID:34127714
- PEP12 (SNAP receptor PEP12): null, homozygous diploid, competitive growth, 2-fold or greater sensitivity to ammonium sulfate treatment based on a fitness defect (FD) score sig PMID:34127714
- PEP3 (tethering complex subunit PEP3): null, homozygous diploid, competitive growth, 2-fold or greater sensitivity to ammonium sulfate treatment based on a fitness defect (FD) score sig PMID:34127714
- PFK1 (6-phosphofructokinase subunit alpha): null, homozygous diploid, competitive growth, 2-fold or greater sensitivity to ammonium sulfate treatment based on a fitness defect (FD) score sig PMID:34127714
- PGD1 (Pgd1p): null, homozygous diploid, competitive growth, 2-fold or greater sensitivity to ammonium sulfate treatment based on a fitness defect (FD) score sig PMID:34127714
- PMP3 (Pmp3p): null, homozygous diploid, competitive growth, 2-fold or greater sensitivity to ammonium sulfate treatment based on a fitness defect (FD) score sig PMID:34127714
- PMR1 (Ca(2+)/Mn(2+)-transporting P-type ATPase PMR1): null, homozygous diploid, competitive growth, 2-fold or greater sensitivity to ammonium sulfate treatment based on a fitness defect (FD) score sig PMID:34127714
- POR1 (porin POR1): null, homozygous diploid, competitive growth, 2-fold or greater sensitivity to ammonium sulfate treatment based on a fitness defect (FD) score sig PMID:34127714
- POS5 (NADH kinase): null, homozygous diploid, competitive growth, 2-fold or greater sensitivity to ammonium sulfate treatment based on a fitness defect (FD) score sig PMID:34127714
- PRS3 (ribose phosphate diphosphokinase subunit PRS3): null, homozygous diploid, competitive growth, 2-fold or greater sensitivity to ammonium sulfate treatment based on a fitness defect (FD) score sig PMID:34127714
- PSG1 (Psg1p): null, homozygous diploid, competitive growth, 2-fold or greater sensitivity to ammonium sulfate treatment based on a fitness defect (FD) score sig PMID:34127714
- RPE1 (ribulose-phosphate 3-epimerase RPE1): null, homozygous diploid, competitive growth, 2-fold or greater sensitivity to ammonium sulfate treatment based on a fitness defect (FD) score sig PMID:34127714
- RVS161 (amphiphysin-like protein RVS161): null, homozygous diploid, competitive growth, 2-fold or greater sensitivity to ammonium sulfate treatment based on a fitness defect (FD) score sig PMID:34127714
- RVS167 (amphiphysin): null, homozygous diploid, competitive growth, 2-fold or greater sensitivity to ammonium sulfate treatment based on a fitness defect (FD) score sig PMID:34127714
- SAC1 (phosphatidylinositol-3-phosphatase SAC1): null, homozygous diploid, competitive growth, 2-fold or greater sensitivity to ammonium sulfate treatment based on a fitness defect (FD) score sig PMID:34127714
- SER1 (O-phospho-L-serine:2-oxoglutarate transaminase): null, homozygous diploid, competitive growth, 2-fold or greater sensitivity to ammonium sulfate treatment based on a fitness defect (FD) score sig PMID:34127714
- SER2 (phosphoserine phosphatase): null, homozygous diploid, competitive growth, 2-fold or greater sensitivity to ammonium sulfate treatment based on a fitness defect (FD) score sig PMID:34127714
- SKY1 (serine/threonine protein kinase SKY1): null, homozygous diploid, competitive growth, 2-fold or greater sensitivity to ammonium sulfate treatment based on a fitness defect (FD) score sig PMID:34127714
- SLM4 (Slm4p): null, homozygous diploid, competitive growth, 2-fold or greater sensitivity to ammonium sulfate treatment based on a fitness defect (FD) score sig PMID:34127714
- SLX5 (SUMO-targeted ubiquitin ligase complex subunit SLX5): null, homozygous diploid, competitive growth, 2-fold or greater sensitivity to ammonium sulfate treatment based on a fitness defect (FD) score sig PMID:34127714
- SLX8 (SUMO-targeted ubiquitin ligase complex subunit SLX8): null, homozygous diploid, competitive growth, 2-fold or greater sensitivity to ammonium sulfate treatment based on a fitness defect (FD) score sig PMID:34127714
- SNF5 (Snf5p): null, homozygous diploid, competitive growth, 2-fold or greater sensitivity to ammonium sulfate treatment based on a fitness defect (FD) score sig PMID:34127714
- SPT4 (transcription elongation factor SPT4): null, homozygous diploid, competitive growth, 2-fold or greater sensitivity to ammonium sulfate treatment based on a fitness defect (FD) score sig PMID:34127714
- SRB2 (Srb2p): null, homozygous diploid, competitive growth, 2-fold or greater sensitivity to ammonium sulfate treatment based on a fitness defect (FD) score sig PMID:34127714
- SRO7 (Rab GTPase-binding protein SRO7): null, homozygous diploid, competitive growth, 2-fold or greater sensitivity to ammonium sulfate treatment based on a fitness defect (FD) score sig PMID:34127714
- SSE1 (adenyl-nucleotide exchange factor SSE1): null, homozygous diploid, competitive growth, 2-fold or greater sensitivity to ammonium sulfate treatment based on a fitness defect (FD) score sig PMID:34127714
- SSZ1 (ribosome-associated complex protein SSZ1): null, homozygous diploid, competitive growth, 2-fold or greater sensitivity to ammonium sulfate treatment based on a fitness defect (FD) score sig PMID:34127714
- STP1 (Stp1p): null, homozygous diploid, competitive growth, 2-fold or greater sensitivity to ammonium sulfate treatment based on a fitness defect (FD) score sig PMID:34127714
- SWA2 (auxilin-like protein SWA2): null, homozygous diploid, competitive growth, 2-fold or greater sensitivity to ammonium sulfate treatment based on a fitness defect (FD) score sig PMID:34127714
- TAT1 (amino acid transporter TAT1): null, homozygous diploid, competitive growth, 2-fold or greater sensitivity to ammonium sulfate treatment based on a fitness defect (FD) score sig PMID:34127714
- THR1 (homoserine kinase): null, homozygous diploid, competitive growth, 2-fold or greater sensitivity to ammonium sulfate treatment based on a fitness defect (FD) score sig PMID:34127714
- THR4 (threonine synthase THR4): null, homozygous diploid, competitive growth, 2-fold or greater sensitivity to ammonium sulfate treatment based on a fitness defect (FD) score sig PMID:34127714
- UBA4 (Uba4p): null, homozygous diploid, competitive growth, 2-fold or greater sensitivity to ammonium sulfate treatment based on a fitness defect (FD) score sig PMID:34127714
- UBP15 (ubiquitin-specific protease UBP15): null, homozygous diploid, competitive growth, 2-fold or greater sensitivity to ammonium sulfate treatment based on a fitness defect (FD) score sig PMID:34127714
- URE2 (glutathione peroxidase): null, homozygous diploid, competitive growth, 2-fold or greater sensitivity to ammonium sulfate treatment based on a fitness defect (FD) score sig PMID:34127714
- VPS1 (dynamin-like GTPase VPS1): null, homozygous diploid, competitive growth, 2-fold or greater sensitivity to ammonium sulfate treatment based on a fitness defect (FD) score sig PMID:34127714
- VPS16 (tethering complex subunit VPS16): null, homozygous diploid, competitive growth, 2-fold or greater sensitivity to ammonium sulfate treatment based on a fitness defect (FD) score sig PMID:34127714
- VPS41 (Vps41p): null, homozygous diploid, competitive growth, 2-fold or greater sensitivity to ammonium sulfate treatment based on a fitness defect (FD) score sig PMID:34127714
- VPS45 (Vps45p): null, homozygous diploid, competitive growth, 2-fold or greater sensitivity to ammonium sulfate treatment based on a fitness defect (FD) score sig PMID:34127714
- VPS53 (Vps53p): null, homozygous diploid, competitive growth, 2-fold or greater sensitivity to ammonium sulfate treatment based on a fitness defect (FD) score sig PMID:34127714
- VRP1 (Vrp1p): null, homozygous diploid, competitive growth, 2-fold or greater sensitivity to ammonium sulfate treatment based on a fitness defect (FD) score sig PMID:34127714
- YGR064W: null, homozygous diploid, competitive growth, 2-fold or greater sensitivity to ammonium sulfate treatment based on a fitness defect (FD) score sig PMID:34127714
- YJL120W: null, homozygous diploid, competitive growth, 2-fold or greater sensitivity to ammonium sulfate treatment based on a fitness defect (FD) score sig PMID:34127714
- YJL175W: null, homozygous diploid, competitive growth, 2-fold or greater sensitivity to ammonium sulfate treatment based on a fitness defect (FD) score sig PMID:34127714
- YME1 (i-AAA protease YME1): null, homozygous diploid, competitive growth, 2-fold or greater sensitivity to ammonium sulfate treatment based on a fitness defect (FD) score sig PMID:34127714
- YNL296W: null, homozygous diploid, competitive growth, 2-fold or greater sensitivity to ammonium sulfate treatment based on a fitness defect (FD) score sig PMID:34127714
- ZUO1 (zuotin): null, homozygous diploid, competitive growth, 2-fold or greater sensitivity to ammonium sulfate treatment based on a fitness defect (FD) score sig PMID:34127714
